CCNG2 (Homo sapiens): relations recorded in MSigDB transcription factor motif sets

CCNG2 has its expression controlled by BPTF; FOXO1; FOXO4; GFI1; LEF1; MAZ; NKX2-1; PCBP1; SP1; VSX1.